# PMC4312599 F5

Organism: Homo sapiens
Source: Enrichr library PFOCR Pathways 2023
Set type: genes read from a pathway figure of a published paper
Resource: https://pfocr.wikipathways.org/

Genes (12):
APC, BAMBI, CER1, NLK, RBX1, RBX1-PS, ROCK2, SIAH1, SMAD3, SMAD4, SOST, WIF1

Study: PMC4312599
